oxidoreductase activity, acting on peroxide as acceptor
Macaca mulatta, Gene Ontology annotations

Catalysis of an oxidation-reduction (redox) reaction in which the peroxide group acts as a hydrogen or electron acceptor.

Identifier: GO:0016684
Parent terms: is a oxidoreductase activity
Child terms with annotated genes: peroxidase activity (41)
Aspect: molecular function
Evidence codes: IBA biological aspect of ancestor; IEA electronic annotation

Genes annotated directly (6):
- CAT (catalase): enables, IEA
- PARK7 (Parkinsonism associated deglycase): enables, IBA; IEA
- PXDN (peroxidasin): enables, IEA
- SESN1 (sestrin 1): enables, IBA
- SESN2 (sestrin 2): enables, IBA
- SESN3 (sestrin 3): enables, IBA

Further genes annotated to more specific terms (37):
- PRDX1 (peroxiredoxin 1)
- GPX6 (glutathione peroxidase 6)
- GSTM4 (glutathione S-transferase mu 4)
- EPX (eosinophil peroxidase)
- PTGS2 (prostaglandin-endoperoxide synthase 2)
- MB (myoglobin)
- MPO (myeloperoxidase)
- DUOX2 (dual oxidase 2)
- PRDX4 (peroxiredoxin 4)
- A0A5F8AKU6
- PRDX2 (peroxiredoxin 2)
- GSTP1 (glutathione S-transferase pi 1)
- GPX4 (glutathione peroxidase 4)
- GPX7 (glutathione peroxidase 7)
- GPX1 (glutathione peroxidase 1)
- TPO (thyroid peroxidase)
- GPX3 (glutathione peroxidase 3)
- DUOX1 (dual oxidase 1)
- MGST2 (microsomal glutathione S-transferase 2)
- PTGES (prostaglandin E synthase)
- TXNRD1 (thioredoxin reductase 1)
- LPO (lactoperoxidase)
- PTGS1 (prostaglandin-endoperoxide synthase 1)
- CLIC2 (chloride intracellular channel 2)
- PRDX3 (peroxiredoxin 3)
- LTC4S (leukotriene C4 synthase)
- MGST3 (microsomal glutathione S-transferase 3)
- CP (ceruloplasmin)
- PRDX6 (peroxiredoxin 6)
- GPX2 (glutathione peroxidase 2)
- GPX5 (glutathione peroxidase 5)
- GSTK1 (glutathione S-transferase kappa 1)
- PRDX5 (peroxiredoxin 5)
- GPX8 (glutathione peroxidase 8 (putative))
- MGST1 (microsomal glutathione S-transferase 1)
- PXDNL (peroxidasin like)
- ALOX5AP (arachidonate 5-lipoxygenase activating protein)
